Phenotype: metapterygoid
Species: Danio rerio
Database: ZFIN single-gene phenotypes, by affected structure or process
Description: The metapterygoid is a posterior bone that ossifies in the cartilaginous palatoquadrate arch. It first appears as a rod of bone with an anterodorsally projecting process from the middle of the dorsal surface (6.4 mm). The adult metapterygoid is roughly rectangular in shape with rounded corners and an anterodorsally projecting spine that meets the entopterygoid medially in a synostosis at its posteromedial edge. The posterior end curves dorsally to form the posteroventral surface of the orbit.
Identifier: ZFA:0000240
Synonyms: metapterygoids
Parent terms: is a endochondral bone; part of palatoquadrate arch; part of palate
Aspect: zebrafish anatomy

Genes whose perturbation gives this phenotype (2):
- trpm7 (transient receptor potential cation channel, subfamily M, member 7): (ossified) trpm7<j124e1/j124e1> ZDB-PUB-050413-15
- dcaf7 (ddb1 and cul4 associated factor 7): (morphology) dcaf7<hi3812Tg/hi3812Tg> + MO1-dcaf7 ZDB-PUB-060616-39
